# PD120675

Organism: Homo sapiens
Source: Probes & Drugs

Targets (8):
- ALDH1A1 (aldehyde dehydrogenase 1 family member A1): biochemical pActivity 4.6
- CLK1 (CDC like kinase 1): biochemical pActivity 5.04
- DYRK1A (dual specificity tyrosine phosphorylation regulated kinase 1A): biochemical pActivity 5.23
- HPGD (15-hydroxyprostaglandin dehydrogenase): biochemical pActivity 4.5
- HSD17B10 (hydroxysteroid 17-beta dehydrogenase 10): biochemical pActivity 4.6
- MAPK1 (mitogen-activated protein kinase 1): biochemical pActivity 4.9
- TGR: biochemical pActivity 5.1
- UBE2N (ubiquitin conjugating enzyme E2 N): biochemical pActivity 5.11
